Organism: Homo sapiens
Source: ChEA3 tissue library, urinary
Content: genes co-expressed with the factor in samples of this tissue

Co-expressed genes (300):
CLDN6, CHMP1B, UBE2H, RIPK2, KCMF1, TEX13B, PSMD5, TNFRSF8, CYP2S1, NFE2L3, ZNF217, GSKIP, FANCF, POU5F1, LRRN1, OPTC, IER3, NLGN4X, B4GALT5, RP11-640N20.6, CD24, ARL4C, PIM1, PLAUR, CDCP1,
DNMT3B, UGCG, CTD-2561J22.3, DUSP10, NANOGP8, IL23A, LDAF1, LHFPL1, CNMD, UNC13A, GPR176, DOK5, KLF6, UGP2, C1orf94, GUCA1A, PHC1, DPPA5, FOSL2, NFKBIZ, KIF21B, SLC7A3, RP11-277E18.2, RAB5A, L1TD1,
LRAT, CYP2A13, VRTN, C13orf42, C19orf84, AMIGO2, RNF149, CXCL5, TCEA1, SLC2A3, PAK2, CD63, CCNJL, MEIOB, TMEM39A, LIN28A, PTBP3, PRKCI, ANO10, ZNF93, GRPR, ABRACL, DPPA4, LRRK1, TERF1,
RIT2, CRIPTO, HIF1A, SERP1, CACNG7, IST1, CRABP1, ECEL1P2, UCMA, TRIB1, ZSCAN10, ZFP42, LIF, CXCL3, SMOX, LCK, ESRP1, USP44, UBE2D1, DUSP5, KDM5B, ZMYND8, PHLDA1, HES3, NFIL3,
SINHCAF, FGFBP3, RP11-350D17.3, RP11-478C6.5, KCNS3, NFKBIA, RP5-1155K23.4, CTD-2537I9.19, CLDN12, RPL39L, EPHA1, HSPA5, BCL6, CEBPB, PMEL, OR52N2, MAP3K8, LYPLA1, MCU, ANOS1, GABRA5, UPP1, RRAS2, TNFRSF12A, OPN3,
GPR139, RP11-78F17.3, CCDC63, CNKSR1, FOXH1, FAM131B, RP11-359E7.3, ABHD12, B3GNT7, ITGA3, SLC43A3, ZC3H12A, MOB4, GJA1, MLPH, JARID2, PTPRZ1, HENMT1, ZNF732, CENPVL1, RP11-141O19.1, MEX3C, CFAP95, DUSP6, PLA2G3,
SEL1L3, NUDCD1, PITPNC1, UGDH, RNMT, OR52A1, DCAF13, PDP1, RP11-240B13.2, KCNN4, FHL2, PSMG2, TRIM71, B3GNT2, AP1S2, BNIP3P9, MAPK6, MPZL1, PROKR2, GPC2, SNRPN, HLA-DPA3, FDFT1, PCSK9, CDK7,
GOLT1B, MYL12A, AZIN1, SEC24D, GFPT2, RAB8B, SPRY4, SOX2, RP11-547M24.1, PELI1, QSOX1, RBCK1, SMS, FGD6, TDRP, VCL, UFM1, WDFY1, C1GALT1, MMD, AASS, STK24, C9orf72, SH3BGRL3, CLIC1,
SYTL3, OSER1, MYO1E, IGSF1, SQSTM1, DNAJB5, TTC9, POLR3G, TUNAR, SLC2A1, EPHX3, GARIN1B, NT5C2, MYD88, VSIG10, HHLA1, NSMAF, RBM7, PRB3, MFSD2A, UBASH3B, C10orf55, ARHGAP40, TNFRSF1A, C10orf105,
IRF2, ETV3L, DNAJB11, GPC4, F11R, RP11-320A16.1, GPR143, SALL4, MSANTD3-TMEFF1, NPC1, MFGE8, SPINT2, DUSP4, FGF2, TMEM165, RNF4, KRT18, KCND2, KRTAP13-4, ETV5, PLAU, SLFN5, GFPT1, IGSF8, APELA,
RP11-486M3.3, ZSWIM4, VN1R46P, ARPC2, C5orf47, ETV6, WSB2, AP1M2, PAPSS1, PPP1R15A, TES, HKDC1, CUZD1, CPNE9, DUSP16, EIF2AK4, ZNF649, IL24, GLT1D1, GET1P1, TMEM64, FXYD7, MANBA, TULP1, CCN1,
M6PR, PFDN4, GMIP, TMSB4X, DAZL, ZFP36L1, IDO1, TMEM151B, ZNF311, HCN4, TENT5B, SSX4, SSX4B, FEM1C, CDH1, NIPA2, VAPA, ETS1, BCL10, PTPN12, M1AP, ARPC4, CUL4A, RYK, PDYN

Transcription factor: TGIF1 (TGFB induced factor homeobox 1)
